Organism: Macaca mulatta
Source: Gene Ontology annotations
Aspect: biological process
Evidence codes: IEA electronic annotation

Genes annotated directly (1):
- CDC20B (cell division cycle 20B): involved in, IEA

Further genes annotated to more specific terms (4):
CEP152, CEP63, DEUP1, PLK4

GO term: de novo centriole assembly
Centriole assembly in which a centriole arises de novo, rather than by replication from an existing centriole. This process may occur via different mechanisms. Examples include the deuterosome pathway in multicilated epithelial animal cells and formation of centrioles during parthenogenesis in some insects.
Identifier: GO:0097742
Parent terms: is a centriole assembly
Child terms with annotated genes: de novo centriole assembly involved in multi-ciliated epithelial cell differentiation (4)
